Organism: Homo sapiens
Source: Enrichr library Virus-Host PPI P-HIPSTer 2020
Set type: human proteins that interact, or are predicted to interact, with a virus or viral protein
Resource: http://phipster.org/

Genes (54):
- YWHAE (tyrosine 3-monooxygenase/tryptophan 5-monooxygenase activation protein epsilon)
- CSNK2A1 (casein kinase 2 alpha 1)
- SRPK2 (SRSF protein kinase 2)
- YWHAG (tyrosine 3-monooxygenase/tryptophan 5-monooxygenase activation protein gamma)
- SOS2 (SOS Ras/Rho guanine nucleotide exchange factor 2)
- TERF1 (telomeric repeat binding factor 1)
- FN1 (fibronectin 1)
- APP (amyloid beta precursor protein)
- GSK3B (glycogen synthase kinase 3 beta)
- DIAPH1 (diaphanous related formin 1)
- EVL (Enah/Vasp-like)
- EZR (ezrin)
- YWHAQ (tyrosine 3-monooxygenase/tryptophan 5-monooxygenase activation protein theta)
- ELAVL1 (ELAV like RNA binding protein 1)
- YWHAB (tyrosine 3-monooxygenase/tryptophan 5-monooxygenase activation protein beta)
- CD8A (CD8 subunit alpha)
- PLEC (plectin)
- SFN (stratifin)
- MSN (moesin)
- LILRB1 (leukocyte immunoglobulin like receptor B1)
- VCAM1 (vascular cell adhesion molecule 1)
- TERF2 (telomeric repeat binding factor 2)
- CTNNB1 (catenin beta 1)
- STAT3 (signal transducer and activator of transcription 3)
- HSP90AA1 (heat shock protein 90 alpha family class A member 1)
- CDK2 (cyclin dependent kinase 2)
- CUL3 (cullin 3)
- TP53 (tumor protein p53)
- TRIB3 (tribbles pseudokinase 3)
- TAP2 (transporter 2, ATP binding cassette subfamily B member)
- SUMO2 (small ubiquitin like modifier 2)
- EP300 (EP300 lysine acetyltransferase)
- SERPINF2 (serpin family F member 2)
- CUL1 (cullin 1)
- TRAF2 (TNF receptor associated factor 2)
- BAG3 (BAG cochaperone 3)
- SRC (SRC proto-oncogene, non-receptor tyrosine kinase)
- CBX5 (chromobox 5)
- VARS1 (valyl-tRNA synthetase 1)
- YWHAZ (tyrosine 3-monooxygenase/tryptophan 5-monooxygenase activation protein zeta)
- SQSTM1 (sequestosome 1)
- ATM (ATM serine/threonine kinase)
- GRB2 (growth factor receptor bound protein 2)
- BRCA1 (BRCA1 DNA repair associated)
- ESR1 (estrogen receptor 1)
- STAT1 (signal transducer and activator of transcription 1)
- CALR (calreticulin)
- YWHAH (tyrosine 3-monooxygenase/tryptophan 5-monooxygenase activation protein eta)
- FASLG (Fas ligand)
- VCP (valosin containing protein)
- NPM1 (nucleophosmin 1)
- PKM (pyruvate kinase M1/2)
- HSP90AB1 (heat shock protein 90 alpha family class B member 1)
- ABL1 (ABL proto-oncogene 1, non-receptor tyrosine kinase)

Gene list: Norovirus Hu/GII-4/CGMH18/2008/TW full_polyprotein 1..1699
